ammonia assimilation cycle
Pseudomonas aeruginosa PAO1, Gene Ontology annotations

The pathway by which ammonia is processed and incorporated into a cell. In an energy-rich (glucose-containing), nitrogen-poor environment, glutamine synthetase and glutamate synthase form an ammonia assimilatory cycle, in which ammonia is incorporated into L-glutamate to form L-glutamine, which then combines with alpha-ketoglutarate to regenerate L-glutamate. This ATP-dependent cycle is essential for nitrogen-limited growth and for steady-state growth with some sources of nitrogen.

Identifier: GO:0019676
Synonyms: glutamate metabolic process via glutamine and ammonia; glutamate metabolism via glutamine and ammonia
Parent terms: is a glutamate metabolic process; is a L-glutamine metabolic process; is a nitrogen utilization
Aspect: biological process
Evidence codes: IBA biological aspect of ancestor

Genes annotated directly (2):
- gltB (glutamate synthase subunit alpha): involved in, IBA
- PA3602 (hypothetical protein): involved in, IBA
